GO term: activation of innate immune response
Species: Xenopus tropicalis
Database: Gene Ontology annotations
Description: Any process that initiates an innate immune response. Innate immune responses are defense responses mediated by germline encoded components that directly recognize components of potential pathogens. Examples of this process include activation of the hypersensitive response of Arabidopsis thaliana and activation of any NOD or TLR signaling pathway in vertebrate species.
Identifier: GO:0002218
Parent terms: is a activation of immune response; is a positive regulation of innate immune response
Child terms with annotated genes: innate immune response-activating signaling pathway (40)
Aspect: biological process
Evidence codes: IBA biological aspect of ancestor; IEA electronic annotation

Genes annotated directly (3):
- ikbke (inhibitor of nuclear factor kappa B kinase subunit epsilon): acts upstream of or within, IEA | involved in, IBA
- tbk1 (TANK binding kinase 1): acts upstream of or within, IEA | involved in, IBA
- sting1 (stimulator of interferon response cGAMP interactor 1): acts upstream of or within, IEA | involved in, IBA

Genes annotated directly: acts upstream of or within, IEA (42):
armh1, LOC100487921, LOC100488231, LOC100488592, LOC100490809, LOC100495147, LOC100495962, LOC100498266, LOC101730673, LOC101730707, LOC101732841, LOC105945805, LOC105945919, LOC108645259, LOC108645355, LOC108645586, LOC116406494, LOC116406954, LOC116407075, LOC116407615, LOC116407934, LOC116407952, LOC116407978, LOC116408205, LOC116408363,
LOC116408366, LOC116409443, LOC116409444, LOC116409445, LOC116410477, LOC116410487, LOC116410520, LOC116410870, LOC116410896, LOC116411055, LOC116411056, LOC116411112, LOC116411521, tlr7, tlr8, tlr9, XB5957862

Genes annotated directly: involved in, IBA (8):
LOC101732196, cgas, LOC100487218, LOC108644487, LOC116407562, LOC108648783, LOC116407632, nlrp1

Further genes annotated to more specific terms (36):
alpk1, dhx58, ecsit, ifih1, LOC100485358, LOC100485927, LOC100487973, LOC100491693, LOC100495326, LOC100498493, LOC101733659, LOC116409470, lrrc19, mavs, myd88, nod1, rigi, ripk2, ticam1, tifa, tirap, tlr1, tlr13, tlr14.2, tlr14.3,
tlr2, tlr21, tlr22, tlr5, tlr6, tnip2, traf3, traf3ip3, unc93b1, XB5889249, xiap
